Organism: Homo sapiens
Source: miEAA, miRTarBase mature

microRNAs (4):
- hsa-miR-133a-5p
- hsa-miR-4311
- hsa-miR-1276
- hsa-miR-583

microRNA set: NEDD8
